# epinephrine secretion (GO:0048242)

Organism: Mus musculus
Source: miEAA, GO Annotations indirect mature

microRNAs (5):
- mmu-miR-3102-5p
- mmu-miR-338-3p
- mmu-miR-511-5p
- mmu-miR-532-5p
- mmu-miR-541-5p
